Signature: Leukemia_Durig03_88genes
Species: Homo sapiens
Database: GeneSigDB
Description: Table 4. Ribosomal cluster identified by hierarchical cluster analysis Gene names in italics denote genes that were present in the ribosomal clusters of both series UPN 1-38 (Figure 2A) and UPN 39-77 (Figure 2B). ADP indicates adenosine diphosphate; ATP  adenosine triphosphate; MHC  major histocompatibility complex.
Tissue: Leukemia
Study organism: Human
Platform: affy_HuGeneFL
Source paper: PMID 12456497, Table41

Genes (81):
- RPS3 (ribosomal protein S3)
- TPT1 (tumor protein, translationally-controlled 1)
- RPS6 (ribosomal protein S6)
- RPS17 (ribosomal protein S17)
- RPS2 (ribosomal protein S2)
- RPS27A (ribosomal protein S27a)
- SSR2 (signal sequence receptor subunit 2)
- DHX9 (DExH-box helicase 9)
- RPS23 (ribosomal protein S23)
- RPLP0 (ribosomal protein lateral stalk subunit P0)
- RPL13 (ribosomal protein L13)
- RPS3A (ribosomal protein S3A)
- RPS12 (ribosomal protein S12)
- HLA-DRA (major histocompatibility complex, class II, DR alpha)
- RPS5 (ribosomal protein S5)
- SNRPA (small nuclear ribonucleoprotein polypeptide A)
- CSNK2B (casein kinase 2 beta)
- EEF2 (eukaryotic translation elongation factor 2)
- RPL13A (ribosomal protein L13a)
- RPL21 (ribosomal protein L21)
- RPL23 (ribosomal protein L23)
- RPL11 (ribosomal protein L11)
- PFDN5 (prefoldin subunit 5)
- SLC25A6 (solute carrier family 25 member 6)
- RPL37A (ribosomal protein L37a)
- RPL17 (ribosomal protein L17)
- RPS18 (ribosomal protein S18)
- RPL41 (ribosomal protein L41)
- RPL27 (ribosomal protein L27)
- RPL7 (ribosomal protein L7)
- RPL28 (ribosomal protein L28)
- RPL31 (ribosomal protein L31)
- RPL18A (ribosomal protein L18a)
- EIF3F (eukaryotic translation initiation factor 3 subunit F)
- RPLP1 (ribosomal protein lateral stalk subunit P1)
- RPL12 (ribosomal protein L12)
- RPS8 (ribosomal protein S8)
- RPL8 (ribosomal protein L8)
- RPL32 (ribosomal protein L32)
- EEF1G (eukaryotic translation elongation factor 1 gamma)
- ANP32B (acidic nuclear phosphoprotein 32 family member B)
- RNF10 (ring finger protein 10)
- RPL18 (ribosomal protein L18)
- RPS24 (ribosomal protein S24)
- HNRNPU (heterogeneous nuclear ribonucleoprotein U)
- RACK1 (receptor for activated C kinase 1)
- RPS21 (ribosomal protein S21)
- TLE5 (TLE family member 5, transcriptional modulator)
- EEF1A1 (eukaryotic translation elongation factor 1 alpha 1)
- RPL35 (ribosomal protein L35)
- CDK11A (cyclin dependent kinase 11A)
- RPL3 (ribosomal protein L3)
- EIF4B (eukaryotic translation initiation factor 4B)
- CIB1 (calcium and integrin binding 1)
- HLA-B (major histocompatibility complex, class I, B)
- KPNA4 (karyopherin subunit alpha 4)
- RPS9 (ribosomal protein S9)
- RPS7 (ribosomal protein S7)
- RPS10 (ribosomal protein S10)
- RPL10A (ribosomal protein L10a)
- RPL9 (ribosomal protein L9)
- RPS25 (ribosomal protein S25)
- RPL6 (ribosomal protein L6)
- CCNI (cyclin I)
- RPSA (ribosomal protein SA)
- RPL14 (ribosomal protein L14)
- RPS14 (ribosomal protein S14)
- RPL19 (ribosomal protein L19)
- RPL29 (ribosomal protein L29)
- RPS15A (ribosomal protein S15a)
- RPS28 (ribosomal protein S28)
- RPS19 (ribosomal protein S19)
- PCBP2 (poly(rC) binding protein 2)
- RPL4 (ribosomal protein L4)
- RPL38 (ribosomal protein L38)
- EEF1B2 (eukaryotic translation elongation factor 1 beta 2)
- RPL7A (ribosomal protein L7a)
- RPS11 (ribosomal protein S11)
- CD37 (CD37 molecule)
- EEF1D (eukaryotic translation elongation factor 1 delta)
- RPS16 (ribosomal protein S16)
